# nucleotide-sugar metabolic process

Organism: Danio rerio
Source: Gene Ontology annotations
Aspect: biological process
Evidence codes: IBA biological aspect of ancestor; IEA electronic annotation

The cellular chemical reactions and pathways involving nucleotide-sugars, any nucleotide-carbohydrate in which the distal phosphoric residue of a nucleoside 5'-diphosphate is in glycosidic linkage with a monosaccharide or monosaccharide derivative.

Genes annotated directly (3):
- parga (poly (ADP-ribose) glycohydrolase a): involved in, IBA
- pargl (poly (ADP-ribose) glycohydrolase, like): involved in, IBA
- tgds (TDP-glucose 4,6-dehydratase): involved in, IEA

Further genes annotated to more specific terms (17):
- gmds (GDP-mannose 4,6-dehydratase)
- uggt1 (UDP-glucose glycoprotein glucosyltransferase 1)
- gne (glucosamine (UDP-N-acetyl)-2-epimerase/N-acetylmannosamine kinase)
- ugp2b (UDP-glucose pyrophosphorylase 2b)
- uap1l1 (UDP-N-acetylglucosamine pyrophosphorylase 1 like 1)
- gmppab (GDP-mannose pyrophosphorylase Ab)
- gfus.3 (GDP-L-fucose synthase, tandem duplicate 3)
- cmah (cytidine monophospho-N-acetylneuraminic acid hydroxylase)
- ugp2a (UDP-glucose pyrophosphorylase 2a)
- uxs1 (UDP-glucuronate decarboxylase 1)
- gmppaa (GDP-mannose pyrophosphorylase Aa)
- fpgt (fucose-1-phosphate guanylyltransferase)
- uggt2 (UDP-glucose glycoprotein glucosyltransferase 2)
- pmm1 (phosphomannomutase 1)
- uap1 (UDP-N-acetylglucosamine pyrophosphorylase 1)
- gmppb (GDP-mannose pyrophosphorylase B)
- fcsk (fucose kinase)

Identifier: GO:0009225
Synonyms: nucleotide-sugar metabolism
Parent terms: is a nucleoside phosphate metabolic process; is a carbohydrate derivative metabolic process
Child terms with annotated genes: UDP-alpha-D-glucose metabolic process (4); UDP-N-acetylglucosamine metabolic process (3); nucleotide-sugar biosynthetic process (11); GDP-mannose metabolic process (5); UDP-D-xylose metabolic process (1); GDP-L-fucose metabolic process (4); CMP-N-acetylneuraminate metabolic process (1)
